Organism: Pseudomonas aeruginosa PAO1
Source: Gene Ontology annotations
Aspect: biological process
Evidence codes: IBA biological aspect of ancestor; IEA electronic annotation

Genes annotated directly (3):
- asd (aspartate-semialdehyde dehydrogenase): involved in, IEA
- ilvA1 (threonine dehydratase): involved in, IEA; IBA
- ilvA2 (threonine dehydratase): involved in, IEA; IBA

GO term: L-isoleucine biosynthetic process
The chemical reactions and pathways resulting in the formation of L-isoleucine.
Identifier: GO:1901705
Synonyms: L-isoleucine anabolism; L-isoleucine biosynthesis; L-isoleucine formation; L-isoleucine synthesis
Parent terms: is a aspartate family amino acid biosynthetic process; is a branched-chain amino acid biosynthetic process
